microRNA set: GO0007262 stat protein import into nucleus
Species: Homo sapiens
Database: miEAA, miRWalk GO mature

microRNAs (14):
- hsa-miR-195-5p
- hsa-miR-199b-5p
- hsa-miR-135a-5p
- hsa-let-7b-5p
- hsa-miR-335-5p
- hsa-miR-524-5p
- hsa-miR-16-5p
- hsa-miR-296-3p
- hsa-miR-23a-3p
- hsa-miR-222-3p
- hsa-miR-877-3p
- hsa-miR-92a-3p
- hsa-let-7a-5p
- hsa-miR-375-3p
